Organism: Homo sapiens
Source: Enrichr library Orphanet Augmented 2021
Set type: genes associated with a disease
Resource: http://www.orphadata.org/

Genes (105):
- AC013461
- ACTA1 (actin alpha 1, skeletal muscle)
- ACTC1 (actin alpha cardiac muscle 1)
- ACTN2 (actinin alpha 2)
- ADPRHL1 (ADP-ribosylhydrolase like 1)
- ANKRD1 (ankyrin repeat domain 1)
- ANKRD2 (ankyrin repeat domain 2)
- ASB10 (ankyrin repeat and SOCS box containing 10)
- ASB5 (ankyrin repeat and SOCS box containing 5)
- C10orf71 (chromosome 10 open reading frame 71)
- CACNA1S (calcium voltage-gated channel subunit alpha1 S)
- CASQ2 (calsequestrin 2)
- CAV3 (caveolin 3)
- CAVIN1 (caveolae associated protein 1)
- CAVIN4 (caveolae associated protein 4)
- CFL2 (cofilin 2)
- CKM (creatine kinase, M-type)
- COX6A2 (cytochrome c oxidase subunit 6A2)
- CSRP3 (cysteine and glycine rich protein 3)
- DES (desmin)
- DHRS7C (dehydrogenase/reductase 7C)
- ENO3 (enolase 3)
- FABP3 (fatty acid binding protein 3)
- FHL2 (four and a half LIM domains 2)
- FLNC (filamin C)
- HACD1 (3-hydroxyacyl-CoA dehydratase 1)
- HRC (histidine rich calcium binding protein)
- HSPB2 (heat shock protein family B (small) member 2)
- HSPB3 (heat shock protein family B (small) member 3)
- HSPB7 (heat shock protein family B (small) member 7)
- IGFBP6 (insulin like growth factor binding protein 6)
- ITGA7 (integrin subunit alpha 7)
- ITGB1BP2 (integrin subunit beta 1 binding protein 2)
- JPH2 (junctophilin 2)
- KBTBD13 (kelch repeat and BTB domain containing 13)
- KLHL30 (kelch like family member 30)
- KLHL38 (kelch like family member 38)
- KLHL40 (kelch like family member 40)
- KLHL41 (kelch like family member 41)
- LDB3 (LIM domain binding 3)
- LMOD2 (leiomodin 2)
- LRRC14B (leucine rich repeat containing 14B)
- LRRC30 (leucine rich repeat containing 30)
- MAP3K20 (mitogen-activated protein kinase kinase kinase 20)
- MAP4 (microtubule associated protein 4)
- MFGE8 (milk fat globule EGF and factor V/VIII domain containing)
- MYADML2 (myeloid associated differentiation marker like 2)
- MYF5 (myogenic factor 5)
- MYF6 (myogenic factor 6)
- MYH1 (myosin heavy chain 1)
- MYH2 (myosin heavy chain 2)
- MYH6 (myosin heavy chain 6)
- MYH7 (myosin heavy chain 7)
- MYL1 (myosin light chain 1)
- MYL2 (myosin light chain 2)
- MYL3 (myosin light chain 3)
- MYL6B (myosin light chain 6B)
- MYLK2 (myosin light chain kinase 2)
- MYOZ1 (myozenin 1)
- MYOZ2 (myozenin 2)
- MYOZ3 (myozenin 3)
- MYPN (myopalladin)
- NEXN (nexilin F-actin binding protein)
- NMRK2 (nicotinamide riboside kinase 2)
- NRAP (nebulin related anchoring protein)
- PITX3 (paired like homeodomain 3)
- POPDC1 (popeye domain cAMP effector 1)
- POPDC3 (popeye domain cAMP effector 3)
- PPP1R3A (protein phosphatase 1 regulatory subunit 3A)
- PRSS42P (serine protease 42, pseudogene)
- PRSS44P (serine protease 44, pseudogene)
- RBM24 (RNA binding motif protein 24)
- RPL7P3 (ribosomal protein L7 pseudogene 3)
- SELENON (selenoprotein N)
- SGCA (sarcoglycan alpha)
- SGCG (sarcoglycan gamma)
- SH3BGR (SH3 domain binding glutamate rich protein)
- SLN (sarcolipin)
- SMCO1 (single-pass membrane protein with coiled-coil domains 1)
- SMPX (small muscle protein X-linked)
- SMTN (smoothelin)
- SMYD1 (SET and MYND domain containing 1)
- SPEG (striated muscle enriched protein kinase)
- SRPX (sushi repeat containing protein X-linked)
- STYXL2 (serine/threonine/tyrosine interacting like 2)
- SYDE1 (synapse defective Rho GTPase activating protein 1)
- SYNC (syncoilin, intermediate filament protein)
- SYNPO2L (synaptopodin 2 like)
- SYPL2 (synaptophysin like 2)
- TCAP (titin-cap)
- TEAD4 (TEA domain transcription factor 4)
- TNNC1 (troponin C1, slow skeletal and cardiac type)
- TNNT1 (troponin T1, slow skeletal type)
- TPM1 (tropomyosin 1)
- TPM2 (tropomyosin 2)
- TPM3 (tropomyosin 3)
- TRDN (triadin)
- TRIM54 (tripartite motif containing 54)
- TRIM55 (tripartite motif containing 55)
- TRIM63 (tripartite motif containing 63)
- TUBB6 (tubulin beta 6 class V)
- USP13 (ubiquitin specific peptidase 13)
- VGLL2 (vestigial like family member 2)
- XIRP1 (xin actin binding repeat containing 1)
- XIRP2 (xin actin binding repeat containing 2)

Set: Congenital fiber-type disproportion myopathy ORPHA:2020
